# autosomal recessive nonsyndromic deafness 68

Organism: Homo sapiens
Source: Alliance of Genome Resources disease annotations
Evidence codes: IAGP association of genotype and phenotype; IEA electronic annotation

An autosomal recessive nonsyndromic deafness that has material basis in mutation in the S1PR2 gene on chromosome 19p13.

Associated genes (1):
- S1PR2 (sphingosine-1-phosphate receptor 2): implicated via orthology, IEA based on S1pr2 (Mmu) | implicated, IAGP

Identifier: DOID:0110519
Synonyms: autosomal recessive deafness 68; AUTOSOMAL RECESSIVE NONSYNDROMIC HEARING LOSS 68; DFNB68; S1PR2-RELATED CONDITION
Parent terms: is a autosomal recessive nonsyndromic deafness
